# GOCC_PRESYNAPTIC_ENDOCYTIC_ZONE_MEMBRANE

Organism: Homo sapiens
Source: MSigDB 2026.2.Hs, GO cellular component

presynaptic endocytic zone membrane

Members (8):
- AP2B1 (adaptor related protein complex 2 subunit beta 1)
- AP2M1 (adaptor related protein complex 2 subunit mu 1)
- CLTA (clathrin light chain A)
- CLTB (clathrin light chain B)
- CLTC (clathrin heavy chain)
- DNAJC6 (DnaJ heat shock protein family (Hsp40) member C6)
- PICALM (phosphatidylinositol binding clathrin assembly protein)
- SNAP91 (synaptosome associated protein 91)

Exact source: GO:0098835
